Gene set: GOCC_PROTEIN_PHOSPHATASE_TYPE_1_COMPLEX
Species: Homo sapiens
Database: MSigDB 2026.2.Hs, GO cellular component
Description: protein phosphatase type 1 complex
Exact source: GO:0000164

Members (23):
- HRAS (HRas proto-oncogene, GTPase)
- KRAS (KRas proto-oncogene, GTPase)
- MRAS (muscle RAS oncogene homolog)
- NCK1 (NCK adaptor protein 1)
- PPP1CA (protein phosphatase 1 catalytic subunit alpha)
- PPP1CB (protein phosphatase 1 catalytic subunit beta)
- PPP1CC (protein phosphatase 1 catalytic subunit gamma)
- PPP1R10 (protein phosphatase 1 regulatory subunit 10)
- PPP1R12A (protein phosphatase 1 regulatory subunit 12A)
- PPP1R15A (protein phosphatase 1 regulatory subunit 15A)
- PPP1R15B (protein phosphatase 1 regulatory subunit 15B)
- PPP1R3A (protein phosphatase 1 regulatory subunit 3A)
- PPP1R3B (protein phosphatase 1 regulatory subunit 3B)
- PPP1R3C (protein phosphatase 1 regulatory subunit 3C)
- PPP1R3D (protein phosphatase 1 regulatory subunit 3D)
- PPP1R3E (protein phosphatase 1 regulatory subunit 3E)
- PPP1R3F (protein phosphatase 1 regulatory subunit 3F)
- PPP1R3G (protein phosphatase 1 regulatory subunit 3G)
- PPP1R9B (protein phosphatase 1 regulatory subunit 9B)
- PRR3 (proline rich 3)
- SHOC2 (SHOC2 leucine rich repeat scaffold protein)
- TOX4 (TOX high mobility group box family member 4)
- WDR82 (WD repeat domain 82)
